Organism: Homo sapiens
Source: Harmonizome dataset GeneRIF Biological Term Annotations
Set type: biological term
Association: gene-biological term associations from literature-supported statements describing functions of genes
Measurement: association by literature curation

Genes (292):
P2RX1, TRPC6, TLR1, GPER1, TNFRSF17, TAS2R4, PPARG, NPY2R, FOS, ESRRA, ABCC4, RXFP1, TAC4, PPARA, TRPM7, JAK2, RAPGEF3, NR5A2, S1PR1, BRAF, CEBPB, GPR35, TLR3, GCG, ORAI2,
ADRB1, PRL, ADCYAP1R1, KAT5, S1PR4, ABCG2, F2RL1, ALOX15, HRH3, GABRG2, NR1H2, TRPV1, ESR2, MAS1, FCGR2A, OXT, GNB3, CTSK, DRD1, CTNNB1, VDR, MAPK8, ARG2, HTR1A, TNFRSF10B,
MMP3, FSTL1, SSTR4, REN, ITGA2B, CCR5, PPARD, CASP3, PTH1R, CHRNA5, NR1I3, S1PR3, RXRA, KCNK18, ARG1, DPP4, EGFR, PTGDR2, CETP, GABRB2, P2RX5, CASR, PTGIR, SERPINE1, RIGI,
ANXA1, LANCL2, CD40, GJA1, KDR, CAMP, SLC2A4, S100A10, IL1B, ADORA1, AHR, KITLG, NR1H3, MLNR, BMP7, SMO, P2RX2, TLR4, NR1H4, HRH2, EPHB1, ORAI1, SEPTIN4, HRH4, DRD5,
CD55, SIGMAR1, VWF, TLR7, BAX, TLR8, TBXA2R, PTGER2, UBE2C, DRD2, COMT, PRKCA, BMI1, RAC1, HTR7, CFP, P2RX7, ADCYAP1, NCOA2, SRD5A1, AKT1, HBA1, RORA, ICAM1, PLN,
MYLK, RARA, TGFA, BBC3, AGTR1, HMGB1, ITGB3, UCN2, AGTR2, MTNR1A, S1PR2, NR3C1, FCGR1A, CNR2, STAT3, MUC5B, MTNR1B, LPL, DGKA, OPRD1, TRPA1, JAM3, SPP1, CXCR3, HCRT,
CD14, GPR119, BDKRB1, CNR1, CCN2, ADIPOR1, NPY5R, IL13, GRIA1, HTR2C, HIF1A, FFAR1, ITGA5, AVPR2, VIP, DEFB4A, NISCH, HTR4, NOS3, ADRB3, CYP3A4, BACE1, BDKRB2, TCF7L2, CD274,
CREB1, IFNG, TLR2, DEFB103B, APOE, PTGER1, ORAI3, PRKD1, KCNA5, GABRA1, TNF, MIR568, GNAQ, ANXA2, ADAM17, THRB, NOTCH1, MYD88, F10, CRADD, VEGFA, TERF2IP, OPRM1, PPP1R1A, CGB5,
HCRTR1, FFAR3, MPO, CFLAR, EFNB1, PRTN3, MAPK9, BID, MAPK3, NR1I2, CDH5, NFKB1, VIPR1, PLG, RAPSN, LEP, GLP1R, TJP1, ESR1, SOX9, P2RY2, IL12A, FFAR2, FPR2, RORC,
XCR1, FPR1, NOD2, CDH1, P2RY1, SSTR2, SEPTIN8, IL6, EPHA4, NFKB2, NPPB, CXCR1, MMP9, GNRH1, GP6, PTGS2, CD40LG, TLR9, CYP2C9, MC1R, DRD4, NPY, ADRB2, CRHR2, HSP90AA1,
HCRTR2, SLC46A1, FCER2, ADORA2A, P2RY12, HSPA1A, GHRL, MKNK1, NCEH1, GNRHR, MC4R, PREX1, FCAR, SERPINH1, RAP1A, TLR6, NAMPT, FABP1, PRKD3, PTK2, KLF4, MIR374A, TRPM8, BTN3A1, MAPK1,
CXCL8, GRIK2, DRD3, NOD1, AREG, NPY1R, TRAF6, TACR2, EDN1, P2RY6, GHSR, CPM, TNFRSF10A, MAP3K11, CXCR2, CCKBR, PRKCE

Gene set: agonists
